Relations of Homo sapiens CA4 in curated interaction databases, through Pathway Commons

CA4 interacts with ALDH1A2 (BioGRID) [PMID 33961781]; CD177 (IntAct) [PMID 21193407]; CDK18 (BioGRID) [PMID 28514442, 33961781]; CDK6 (BioGRID) [PMID 33961781]; HTT (IntAct) [PMID 17500595]; PIH1D1 (IntAct/BioGRID) [PMID 21988832]; PRDX2 (IntAct/BioGRID) [PMID 21988832]; SLC4A1 (BioGRID/HPRD) [PMID 11994299]; SLC4A3 (HPRD) [PMID 11994299]; SLC4A4 (IntAct/HPRD) [PMID 14567693, 15563508]; TEX101 (IntAct/BioGRID) [PMID 30097533]; WTAP (BioGRID) [PMID 26071132].